GO term: alveolar lamellar body membrane
Species: Rattus norvegicus
Database: Gene Ontology annotations
Description: The lipid bilayer surrounding an alveolar lamellar body, a specialized secretory organelle found in type II pneumocytes and involved in the synthesis, secretion, and reutilization of pulmonary surfactant.
Identifier: GO:0097233
Parent terms: is a lamellar body membrane; part of alveolar lamellar body
Aspect: cellular component
Evidence codes: IDA direct assay; IEA electronic annotation; ISO sequence orthology

Genes annotated directly (3):
- Abca3 (ATP binding cassette subfamily A member 3): located in, IDA PMID:11940594; IEA; ISO
- Tmem63b (transmembrane protein 63B): located in, ISO
- Lamp3 (lysosome associated membrane protein 3): located in, IDA PMID:20054147; IEA; ISO
